GO term: RNA polymerase II cis-regulatory region sequence-specific DNA binding
Species: Dictyostelium discoideum
Database: Gene Ontology annotations
Description: Binding to a specific upstream regulatory DNA sequence (transcription factor recognition sequence or binding site) located in cis relative to the transcription start site (i.e., on the same strand of DNA) of a gene transcribed by RNA polymerase II.
Identifier: GO:0000978
Parent terms: is a RNA polymerase II transcription regulatory region sequence-specific DNA binding; is a cis-regulatory region sequence-specific DNA binding
Child terms with annotated genes: cAMP response element binding (2)
Aspect: molecular function
Evidence codes: IBA biological aspect of ancestor; IEA electronic annotation

Genes annotated directly (1):
- E2F (transcription factor E2F/dimerisation partner family protein): enables, IEA; IBA

Genes annotated directly: enables, IBA (36):
bzpC, bzpL, DDB_G0269842, DDB_G0270046, DDB_G0279767, DDB_G0281165, DDB_G0283201, DDB_G0290073, DDB_G0291342, DDB_G0293846, dstA, dstB, dstC, dstD, gtaQ, gtaT, gtaX, hbx10, hbx11, hbx2, hbx3, hbx4, hbx6, hbx9, mybA,
mybAA, mybB, mybC, mybD, mybN, mybQ, srfA, srfB, srfC, srfD, trfA

Genes annotated directly: contributes to, IBA (6):
DDB_G0274687, nfyB, mybL, nfyC-2, nfyC-1, DDB_G0268506

Further genes annotated to more specific terms (2):
- bzpF (hypothetical protein)
- bzpJ (hypothetical protein)
